Organism: Homo sapiens
Source: Gene Ontology annotations
Aspect: biological process
Evidence codes: IDA direct assay; IEA electronic annotation; ISS sequence or structural similarity

Genes annotated directly (3):
- ATP1A2 (ATPase Na+/K+ transporting subunit alpha 2): involved in, ISS (occurs in cardiac muscle cell); IEA
- CBARP (CACN subunit beta associated regulatory protein): involved in, ISS; IEA
- MIR499A (microRNA 499a): involved in, IDA (occurs in cardiac atrium) PMID:28239561

Further genes annotated to more specific terms (36):
FKBP1B, PLN, CACNA1F, CALM3, TGFB1, PPP3R2, PPP3CA, CALM2, MIR208B, PPP3CB, MIR208A, SLN, PPP3R1, GSTO1, EPO, YWHAE, NTSR1, BIN1, FMR1, CRHR1, CALM1, GPR35, UBQLN1, MIR1-1, MIR200C,
NOS1, VDAC1, MIR328, CALCA, MCUB, TMBIM6, SESTD1, UCP2, UBR3, TLR9, PPP3CC

GO term: negative regulation of calcium ion transmembrane transport
Any process that stops, prevents or reduces the frequency, rate or extent of calcium ion transmembrane transport.
Identifier: GO:1903170
Synonyms: down regulation of calcium ion membrane transport; down regulation of calcium ion transmembrane transport; down regulation of transmembrane calcium transport; down-regulation of calcium ion membrane transport; down-regulation of calcium ion transmembrane transport; down-regulation of transmembrane calcium transport
Parent terms: is a negative regulation of calcium ion transport; is a regulation of calcium ion transmembrane transport; is a negative regulation of cation transmembrane transport
Regulates: negatively regulates calcium ion transmembrane transport
Child terms with annotated genes: negative regulation of calcium ion transport into cytosol (4); negative regulation of release of sequestered calcium ion into cytosol (6); negative regulation of calcium import into the mitochondrion (3); negative regulation of calcium ion transmembrane transporter activity (12); negative regulation of calcium ion transmembrane transport via high voltage-gated calcium channel (4); negative regulation of calcium ion export across plasma membrane (5); negative regulation of calcium ion import across plasma membrane (8)
